GO term: transition metal ion transmembrane transporter activity
Species: Arabidopsis thaliana
Database: Gene Ontology annotations
Description: Enables the transfer of transition metal ions from one side of a membrane to the other. A transition metal is an element whose atom has an incomplete d-subshell of extranuclear electrons, or which gives rise to a cation or cations with an incomplete d-subshell. Transition metals often have more than one valency state. Biologically relevant transition metals include vanadium, manganese, iron, copper, cobalt, nickel, molybdenum and silver.
Identifier: GO:0046915
Parent terms: is a metal ion transmembrane transporter activity
Child terms with annotated genes: copper ion transmembrane transporter activity (12); iron ion transmembrane transporter activity (23); manganese ion transmembrane transporter activity (26); zinc ion transmembrane transporter activity (26); cadmium ion transmembrane transporter activity (8); cobalt ion transmembrane transporter activity (1)
Aspect: molecular function
Evidence codes: IDA direct assay

Genes annotated directly (1):
- OPT3 (oligopeptide transporter): enables, IDA PMID:24867923

Further genes annotated to more specific terms (73):
- AT2G30160 (Mitochondrial substrate carrier family protein)
- IREG2 (iron regulated 2)
- ZIP4
- AT1G76800 (Vacuolar iron transporter (VIT) family protein)
- AT4G27850 (Glycine-rich protein family)
- NRAMP4 (natural resistance associated macrophage protein 4)
- TIC21 (translocon at inner membrane of chloroplasts 21)
- AT4G13590 (Uncharacterized protein family (UPF0016))
- COPT6 (Ctr copper transporter family)
- HMA2 (heavy metal atpase 2)
- EIN2 (NRAMP metal ion transporter family protein)
- IRT1 (iron-regulated transporter 1)
- PAA1
- NRAMP5 (NRAMP metal ion transporter family protein)
- MTPA2 (metal tolerance protein A2)
- AT1G68650 (Uncharacterized protein family (UPF0016))
- CAX9 (cation exchanger 9)
- AT4G31040 (CemA-like proton extrusion protein-like protein)
- NRAMP2 (NRAMP metal ion transporter 2)
- IAR1 (ZIP metal ion transporter family)
- PAA2
- AT1G64150 (Uncharacterized protein family (UPF0016))
- AT1G21140 (Vacuolar iron transporter (VIT) family protein)
- ZIP9 (ZIP metal ion transporter family)
- ZIP10 (zinc transporter 10 precursor)
- ZIP11 (zinc transporter 11 precursor)
- AT3G43630 (Vacuolar iron transporter (VIT) family protein)
- IREG1 (iron regulated 1)
- FRD3 (MATE efflux family protein)
- MTPB1 (metal tolerance protein B1)
- NRAMP3 (natural resistance-associated macrophage protein 3)
- HMA5 (heavy metal atpase 5)
- NRAMP1 (natural resistance-associated macrophage protein 1)
- AT4G27870 (Vacuolar iron transporter (VIT) family protein)
- ZIP8 (miscRNA)
- AT3G58060 (Cation efflux family protein)
- COPT1 (copper transporter 1)
- AT3G43660 (Vacuolar iron transporter (VIT) family protein)
- COPT4 (copper transporter 4)
- RAN1 (copper-exporting ATPase / responsive-to-antagonist 1 / copper-transporting ATPase (RAN1))
- IRT3 (iron regulated transporter 3)
- HMA4 (heavy metal atpase 4)
- AT5G36290 (Uncharacterized protein family (UPF0016))
- MEB1 (vacuolar iron transporter (VIT) family protein)
- ZIP12 (zinc transporter 12 precursor)
- AT1G25520 (Uncharacterized protein family (UPF0016))
- AT3G25190 (Vacuolar iron transporter (VIT) family protein)
- IREG3 (iron-regulated protein 3)
- MTPA1 (Cation efflux family protein)
- AT1G02260 (Divalent ion symporter)
- NRAMP6 (NRAMP metal ion transporter 6)
- COPT5 (copper transporter 5)
- AT1G07025 (Mitochondrial substrate carrier family protein)
- ECA3 (endoplasmic reticulum-type calcium-transporting ATPase 3)
- ZIP1 (zinc transporter 1 precursor)
- AT3G12100 (Cation efflux family protein)
- VIT1 (vacuolar iron transporter 1)
- COPT3 (copper transporter 3)
- PEN3
- ZIP5 (zinc transporter 5 precursor)
- ZIP2 (ZRT/IRT-like protein 2)
- HMA1 (heavy metal atpase 1)
- AT3G20870 (ZIP metal ion transporter family)
- ZIP6 (ZIP metal ion transporter family)
- MTP11 (Cation efflux family protein)
- ZIP3 (zinc transporter 3 precursor)
- MEB2 (Vacuolar iron transporter (VIT) family protein)
- AT1G07030 (Mitochondrial substrate carrier family protein)
- ZAT (zinc transporter)
- IRT2 (iron regulated transporter 2)
- COPT2 (copper transporter 2)
- ZIP7 (zinc transporter 7 precursor)
- AT2G04620 (zinc transporter-like protein)
